Organism: Mus musculus
Source: Mouse Genome Informatics, Mammalian Phenotype annotations of single-gene genotypes

Genes whose perturbation gives this phenotype (1):
- Rxra (retinoid X receptor alpha): Rxra<tm1Rev>/Rxra<tm1Rev> PMID:7926783

Phenotype: mitral valve atresia
congenital closure of the mitral valve
Identifier: MP:0006119
Synonyms: bicuspid valve atresia; left atrioventricular valve atresia; left AV valve atresia
Parent terms: is a abnormal mitral valve morphology
